Organism: Candida albicans SC5314
Source: Gene Ontology annotations
Aspect: biological process
Evidence codes: IPI physical interaction

Genes annotated directly (5):
- MZT1: acts upstream of or within, IPI PMID:27920216
- SPC72: acts upstream of or within, IPI PMID:39757296
- SPC97: acts upstream of or within, IPI PMID:27920216
- SPC98 (Spc98p): acts upstream of or within, IPI PMID:27920216
- TUB4 (gamma-tubulin): acts upstream of or within, IPI PMID:27920216

Further genes annotated to more specific terms (7):
- CAALFM_C204730WA (uncharacterized protein)
- CAALFM_CR04020CA (centrin)
- CMD1 (calmodulin)
- KIP1 (Kip1p)
- NUF2 (kinetochore-associated Ndc80 complex subunit)
- TUB2 (beta-1 tubulin)
- YPT31 (Rab family GTPase)

GO term: microtubule organizing center organization
A process that is carried out at the cellular level which results in the assembly, arrangement of constituent parts, or disassembly of a microtubule organizing center, a structure from which microtubules grow.
Identifier: GO:0031023
Synonyms: microtubule organising center organisation
Parent terms: is a microtubule-based process; is a cellular component organization; part of microtubule cytoskeleton organization
Child terms with annotated genes: spindle pole body organization (7)
